microRNA set: KIF23
Species: Homo sapiens
Database: miEAA, NPInter mature

microRNAs (91):
- hsa-miR-3168
- hsa-miR-575
- hsa-miR-519c-3p
- hsa-miR-15b-3p
- hsa-miR-302e
- hsa-miR-142-3p
- hsa-miR-576-3p
- hsa-miR-17-3p
- hsa-miR-526b-3p
- hsa-miR-148a-3p
- hsa-miR-520c-3p
- hsa-miR-646
- hsa-miR-523-3p
- hsa-miR-520d-3p
- hsa-miR-579-3p
- hsa-miR-182-3p
- hsa-miR-320d
- hsa-miR-301b-3p
- hsa-miR-320b
- hsa-miR-520b-3p
- hsa-miR-3187-3p
- hsa-miR-29a-3p
- hsa-miR-130b-3p
- hsa-miR-2052
- hsa-miR-633
- hsa-miR-424-3p
- hsa-miR-6838-5p
- hsa-miR-588
- hsa-miR-146a-3p
- hsa-miR-219a-2-3p
- hsa-miR-320a-3p
- hsa-miR-548s
- hsa-miR-518d-3p
- hsa-miR-374b-3p
- hsa-miR-497-3p
- hsa-miR-519b-3p
- hsa-miR-493-3p
- hsa-miR-29c-3p
- hsa-miR-520a-3p
- hsa-miR-93-3p
- hsa-miR-518e-3p
- hsa-miR-762
- hsa-miR-373-3p
- hsa-miR-302b-3p
- hsa-miR-3163
- hsa-miR-1179
- hsa-miR-148b-3p
- hsa-miR-130a-3p
- hsa-miR-15a-3p
- hsa-miR-195-3p
- hsa-miR-4277
- hsa-miR-622
- hsa-miR-503-5p
- hsa-miR-33a-3p
- hsa-miR-33b-3p
- hsa-miR-16-1-3p
- hsa-miR-219a-1-3p
- hsa-miR-106a-3p
- hsa-miR-1264
- hsa-miR-3121-3p
- hsa-miR-302d-3p
- hsa-miR-519a-3p
- hsa-miR-454-3p
- hsa-miR-4295
- hsa-miR-107
- hsa-miR-20b-3p
- hsa-miR-320c
- hsa-miR-1301-3p
- hsa-miR-106b-3p
- hsa-miR-526a-5p
- hsa-miR-302c-3p
- hsa-miR-522-3p
- hsa-miR-4310
- hsa-miR-607
- hsa-miR-338-3p
- hsa-miR-518f-3p
- hsa-miR-302a-3p
- hsa-miR-548d-3p
- hsa-miR-301a-3p
- hsa-miR-183-3p
- hsa-miR-4263
- hsa-miR-372-3p
- hsa-miR-1184
- hsa-miR-25-3p
- hsa-miR-103a-2-5p
- hsa-miR-519d-3p
- hsa-miR-20a-3p
- hsa-miR-520e-3p
- hsa-miR-3157-5p
- hsa-miR-29b-2-5p
- hsa-miR-488-3p
